Organism: Mus musculus (genes given as human orthologs)
Source: Harmonizome dataset Allen Brain Atlas Adult Mouse Brain Tissue Gene Expression Profiles
Set type: tissue
Association: gene-tissue associations by differential expression of gene across tissues
Measurement: gene expression by in situ hybridization

High expression (1453):
WDR64 CEP170B SLC35E1 ADAM33 NUB1 CDRT4 TNFSF4 SAXO5 MYH11 AGBL4 MRPS31 SELENOO NLRP6 POU2AF3 WDR5 SELENOT OAS3 E2F4 IL27 EFNA3 FEM1A NCAM2 WDR47 CENATAC PFKFB4
PRKCZ SHMT1 LHX2 CTR9 ACADVL RPS24 RRP15 SLC30A3 EFNA1 PDK1 TIMM17B FKBP6 MYBBP1A RAD54L C8orf34 ZAR1 FANCE RRP7A MVP RXRG B3GNT4 GMPR2 MARS1 XDH KCNC4
RGL1 CLSPN ATP4A TRIM25 DIO3 FBXL6 KCTD6 IFT38 SSTR1 ANKZF1 MAPK8IP2 ZDHHC6 RNF10 SERTM1 XPOT TAF9 TXNDC9 LHFPL1 CCDC169 ZNF627 SNX18 TRIM24 MRPL27 NCOA2 CFAP276
SLC26A2 SLC25A36 CPB1 GJB2 MYL6 PBX2 USP10 TENM4 PLCZ1 CIMAP1D DNAJB12 RNF130 GPX6 NNMT RNF121 YIPF5 ARHGEF16 RNF207 GMIP TRMT5 CBX3 PAK3 CNOT1 PSMD3 CABP2
TERF1 GCFC2 NUCB2 YAP1 PRKRIP1 ABHD16A DRP2 APOM TEK OCLN GPR61 DPY19L3 HSD17B10 TGFB3 PSPH ERCC1 CD2BP2 SAA1 MTFP1 FBH1 ELOA WDR13 LMBRD2 CDC73 CROCC
EPB42 FCHO2 BHLHE23 RSPO2 STN1 PLSCR4 TMEM87A MAPK3 EML6 ZXDC GSPT2 ZNF239 PRPF38A NOAZFP PLXNC1 ZNF226 WDR74 PTRH2 XPO7 SLC2A3 ZFP37 ARHGDIA LARP1 EMC4 SPTLC1
ATP6V1C1 THRA OSBPL6 VARS2 PRKCI GTF2E1 KHDRBS2 MED24 MUCL3 SWI5 MPDU1 EIF3G TNPO3 TBCE CNGA2 HSPB7 NUDCD3 FAM90A1 MDFIC EMC3 KLF5 IGFBPL1 ERF MTCL3 PDE9A
SIKE1 FBRS ZCCHC3 RCC1L REXO2 SLC25A22 FGL1 XRN1 CDK9 SLC35A1 LUC7L3 SH3BP4 GALNT11 GTF3C1 EGLN2 GORASP1 HOOK2 WSB1 GNPDA1 CCT2 BCL2L2 PRR12 NOL11 DKC1 ANKRA2
SMARCC1 SPPL3 SREBF2 EIF2B2 ANKRD10 REV3L EPHA3 AP2S1 F9 DES TMC6 NEDD8 XRCC6 OSBPL10 SMPD4 LYRM9 JUNB DOK2 AGTR1 UNC5D AP3M2 CREM CFI AP4B1 RIBC2
ABTB1 ARHGAP17 PSMA1 GINS3 L2HGDH GALNT18 CCDC181 GRXCR2 TBC1D10B CYP8B1 DPCD CTPS2 RPL35 OSCP1 MAP2 UBIAD1 NDN FNDC7 TAOK3 MACO1 CHCHD6 THOC3 DMWD GPATCH8 ATAT1
FAM181B GORAB AK1 SSR3 GDF6 DUS1L FOXG1 DHX32 PTX3 DND1 TRAF1 NUF2 PGM2 RGS18 UXS1 CD40LG DPM1 UBE4A ACTR2 CCDC182 TMEM9B GTF2A2 PRRC2B MPV17 OSBPL11
SGIP1 STKLD1 GRHL1 TRMT1 GATB ABCA8 PAX9 KCTD4 RARG HINFP PTH2R NDUFAF3 SIX1 LMAN2L SLC38A7 GEMIN8 FIBCD1 MED30 PARD6B HACD2 LIPN ZC3H14 ZP2 TTC14 C6orf141
SLK SHPK NCOR1 POLE3 TRAPPC6B NLGN2 RASAL1 BARX2 AASDH PRR3 SHTN1 BOP1 RAPH1 WDSUB1 SMYD3 UNCX GABRB1 EPHA5 EYA1 TPP1 TMEM38A THRB NLE1 BTBD7 SNAP23
CSRNP1 MRPL52 ASIC2 PROZ YJU2 CLDN19 PLXND1 SRGAP3 HSD3B7 MATK KIF15 SNU13 CMPK1 LOC100129520 NDUFB7 MTPAP DOK5 NVL ADCY3 MAPKAPK2 MOXD1 MDGA2 PGM2L1 CORO1A THAP2
GCC2 CARM1 IP6K1 ORC6 FBXO45 DCN BROX NOTCH1 ENTPD1 TMEM255B ARMH3 TRMT2A CPD TFPT ATL1 EIF3B SLC16A14 CENPN BID RPS7 EDF1 MOAP1 HPS4 PRKD2 DHX30
COL20A1 ENTPD5 CDH13 RAB7A CBR4 DNAJA4 UCHL5 LIMA1 ROR1 MECP2 CMTM4 RBM10 SNX12 MAN2B1 DPM2 MAP2K4 SDHB DCBLD2 DCTN2 ADCY9 BCAT2 ZNF319 ZNF787 MEPCE HNRNPUL2
ATP13A3 NOP56 SEPTIN6 PLBD1 ATG16L1 GXYLT2 MEP1B IL25 PRDX2 ARHGEF9 HPCAL1 LLGL2 ANKLE2 FXYD7 FAM178B PSMD11 IL24 AKAP11 GNPAT H2BC10 RBM26 CCNB3 KCNV2 CENPT CRNKL1
TEX13A DYRK2 HDGF NR4A2 E2F2 MUS81 CDH7 ALG5 PHKA2 ALDH18A1 GAL3ST4 PQBP1 MRPS21 HDAC4 TDRD6 SHISA4 CTLA4 PSMA5 TTC28 HNRNPD COPS8 ADRM1 ZDHHC5 SH3BP1 MYH14
PTH MRPL40 MRPL37 RXRB H2AC25 FSTL3 ARSA TIPE3 ERLEC1 SERP2 PUS10 RCOR1 GALNT14 HBS1L ELP5 ABI2 ATP11B EME1 TEX38 RCSD1 FOXS1 NDEL1 KRI1 LRRC39 MAPK9
NDUFV3 TIMM22 SERBP1 PTGER4 FBXO6 COPZ2 CPT1B SLC7A7 BAZ1A ITPRID1 TGM5 SEC63 CCDC59 NAA16 OGFOD1 ORC2 ATF7IP2 TWSG1 CHEK1 CD84 NOTUM ELF2 BUD13 COL23A1 HAUS8
KLHL3 PPOX AUP1 GDF9 MAGI3 MICU2 GCM2 CCDC28B CNBD2 PCSK9 POMK ACOX2 FOXB1 UBXN2B NIPAL1 UGP2 FNDC4 PXN LIM2 MDH1 CRLS1 LYPD1 PPM1D MCRS1 TMEM167B
MYH4 HSPA14 EEFSEC RNPS1 NYAP1 SGSM2 GPRASP1 RAD9B GPS2 SLC2A9 ESPNL XKR8 EXOSC2 TRPC4AP CEP95 TMEM9 ACTC1 ASF1B KCTD18 ARHGEF7 RNF185 DLG5 CADPS2 SOWAHA NDUFB6
NFU1 SLC17A4 GON4L EPS8L3 KLK7 CACYBP LRAT RNF25 RDH12 BPTF CA8 PSMB5 MRPL32 CUL9 OSGIN1 ZNF236 NKAIN2 IGFBP1 VAMP4 ESCO2 BEX1 NPR3 RTF2 BTG3 SRP14
SUGP2 CASKIN1 ARID5A CPLX4 CCNY TSPAN33 MPG STAT3 MANBAL PKIG TIMM10B HECTD2 PPM1G AK2 ANKRD46 CD226 REEP6 IFT122 HLCS TMEM245 IKZF3 DPY30 CCDC60 BSN FGD2
CXCR5 CMTR1 ASTN1 SEC16A PLD3 N4BP2L1 PAICS HAUS3 THAP1 FAM219B TMEM205 FLOT2 VPS37C CPNE2 GLE1 ENTPD7 EFNA2 DNAJB11 CD47 LANCL1 TMEM183A STK32B CPA3 RABL3 TMEM98
PIK3R5 OLIG2 DENND1A NABP2 CHD3 HMOX2 AEBP2 YPEL1 ADGRL2 TCEAL6 SPRYD4 PLSCR3 TMEM39B SLC4A10 SOX12 RBFOX2 CFAP53 CXCL13 SYT13 MEP1A RANGAP1 FKRP EIF2B1 COMMD3-BMI1 ARMC7
PGGT1B KRT23 SLF2 NUCKS1 GPRC5A RNF224 COA5 PSMC2 KRAS SLC44A3 MIP CNOT6L CNTROB INTS7 ACVR2A SIDT1 SLC2A8 TRPC4 TSPAN13 TIA1 MKLN1 CGREF1 OMG RAI14 APBA2
DBNL MTMR6 LGALS3 ZDHHC13 AK5 GDA QTGAL PRDM10 GPR85 TECPR2 RAB11FIP3 ARHGEF28 NFIB ACKR5 ABHD5 MAML3 SNAI2 PITX3 AP3M1 RSPO3 PER2 GPI TRUB1 SIGLEC10 ILF2
SPATC1 AFG3L2 COL7A1 PHYHIP AHSG PPM1J POFUT4 MPP2 CRTC2 SENP1 SENP6 IL18BP ANAPC16 ABRACL BMAL1 PHF23 KIFAP3 SLC6A7 C11orf58 ZNF395 GNPNAT1 DENND1C PCDHA12 CHRD ING4
ZNF346 TMLHE PARP14 WWTR1 ACAD10 OXTR KRT39 ZNF112 KPNA3 PAPSS2 TAL2 C12orf42 GARIN5A ZSWIM3 FGF4 HAND1 DDX39B IGHMBP2 DENND10 SMARCA2 LRRC56 GADD45G ATP5IF1 DPF2 PXDN
C3AR1 GATA6 CYP1A2 CEP250 DYNC1LI1 CCDC198 ARF6 OTOL1 NXN TMEM144 XBP1 MACC1 IFT172 NPHS2 TMC3 PEA15 TSSC4 WDR77 ADCY8 RTN4RL1 HSPB6 DMBT1 PUM3 KCNQ1 MAFF
PTPDC1 C1RL RMDN1 NRN1L TCF4 SETD4 SLC25A44 OS9 SPATA31G1 LRRN2 STXBP2 CXCR2 UBASH3A ICA1 ZC3H8 WNT8A TRAM2 RAD51 UNC5A MEA1 ATP6AP1 BRD2 UCMA ZSWIM8 PHF10
SCRG1 SAV1 BTN1A1 SMG5 HEYL TMEM40 CHRAC1 CRIPT PRLHR CALHM6 ZNF593 CERS3 TEX47 MCPH1 SRSF2 CDK7 DIS3L2 CRTC1 CALML5 TAGLN2 SH3BP5L MAPRE1 ADCY6 ZNF473 NOP16
CNNM1 CD5L MRPL11 HOXD1 PRPF8 FBXO28 USP15 PRKAR1A IRF4 LCMT1 HHIPL2 DHDH AXL PTPN1 ZFC3H1 DHX57 BCL9L SP110 PSAP GPR68 NARS2 ATG10 METAP2 SOCS6 NPC1L1
CNOT10 TSHZ1 HNRNPK AMMECR1L CCND1 ADAMTS12 ADGRB1 HMCES MYO1H ADAM21 ABHD14B LRRC25 ILKAP TMEM35A PEX3 MBLAC2 SORBS2 CKAP2 SIGLEC9 FOXD3 NAA20 ZCCHC24 MZB1 FZD3 ASCC3
IDNK SDR42E1 ATAD1 QTRT2 TRIM3 SLC25A35 RPRM CYP4F12 HINT2 ZNF316 CTDSP2 EGFR CASP7 FAM162B RIPOR2 AVEN ZBTB40 NR2F1 SLCO2B1 ADAMTS16 NAGA VASH1 NTMT1 APOA4 BBS7
ITGB3 FAM241B CCDC22 ARMC10 P3H1 GTF2I ENTR1 AGFG2 EIF2AK3 BKGD METRNL PADI6 MCRIP2 LRRC42 PRG3 ELOC CLDN6 EFCAB6 MBD4 PAF1 APEX1 EIF3M DCT PLK1 IDI1
L3MBTL1 USH1C FANK1 NQO1 ALKBH5 SHISA9 PCDHB5 ATP1A1 RNF144B KIF22 GOLGA2 KDELR1 ARPP21 TBC1D19 NUDT21 COX16 SF3A3 CD28 SLC9A2 FXYD5 METTL6 EMILIN2 SLC27A5 SLC25A21 CLIP1
BLK ZC3HC1 ETS1 CIMAP2 CCN3 SUPT5H ZDHHC21 ANAPC13 SLC36A3 SPATA2 MANSC1 PIGA FILIP1 CNOT9 RPS6KB1 MKNK2 CHIA MAT1A FOXJ3 NLRP5 ST14 ANKRD49 MRPL36 ZKSCAN8 GLO1
RFX3 SH3PXD2B OTULINL KCTD16 SEC22A NXPH3 ABHD11 SLC52A2 KNG1 AKR1D1 SLC26A4 IFT22 STMN1 PLPPR1 CXorf65 SLC9A4 RNF2 PTPRK IQCC MED29 EGR2 WDR12 CACNA1E TNRC6C LANCL2
ZMAT5 MMADHC YME1L1 FGF6 CELF3 ADGRF3 ZCCHC9 ZNF335 MSR1 RUBCNL HLF TRH XXYLT1 NASP CCDC125 MRPL4 RGSL1 RPS6KA5 GATA3 MCM3AP ELK1 ARL13A ASB6 APAF1 GBP7
CLEC11A PLAT MTERF4 TERT WDR18 MELTF DUSP29 LY6G5B ZC3H3 COX4I2 PDIA3 EIF4EBP2 ECSCR CDC34 GNG7 TAX1BP3 NUP62 KDM6A KIFC2 INMT POC1A SSBP2 KDM6B SMAD5 NME4
HSPA12B RAB4B HPCAL4 TIAM1 ERC2 NAA40 QTRT1 AKIRIN1 CALHM4 CDCA7 DDX39A TMCO4 RNASE1 SACK1B CER1 VIL1 CUL1 PRRG2 TPM3 SLC16A2 STYK1 KRT12 MAP2K2 OR11H6 SF3B3
REX1BD SYNGR3 APOBEC3B DCHS1 ABL2 TOE1 FBXO16 GRIA3 ARNT PSMC3IP LRRC8D TEKT3 TXNDC2 KLB POU4F3 JUN NANS TCEAL5 COLGALT1 HDLBP CYP46A1 PRKAG2 ADGRG2 DPAGT1 SIRT3
PCDHGA12 RNASE4 ACTN2 GRM7 NIPAL2 CTDSPL2 VPS4A GRIP1 FERMT2 MAGEB5 MDK PSMD2 CDC25A UNC119 ZFP42 TXNRD3 A1CF ADAM15 MRPL44 PGBDF TMEM140 PLXDC2 BTBD9 P4HA2 PSMD12
IGSF21 FOXL1 OPN1LW EIF4E3 TDRD5 PRG2 ASGR1 VLDLR SAXO1 PCSK5 HRAS TM4SF4 OR9Q1 STARD3NL HAL TSC22D1 SGSM1 NTF3 MACROD2 TRAFD1 RGS14 MYADM DNAL1 USP16 PRDM15
KLRG1 TUSC1 CALHM5 METAP1D TP53I11 CNBP MORN3 FBXL5 SLC7A14 BIRC5 GBP6 ANGPTL4 LSG1 NT5DC2 TP53INP1 CHRM4 RAB12 MAS1 CCDC83 DGAT2 SAR1A CLEC4A GABRA3 RBM20 TFB1M
XYLB CMBL METTL13 ZNF280B ZER1 GPR161 SP2 TCEAL9 PPP1R1B C2orf80 FBLN2 RPS6KL1 KCNK10 ZNRF2 ZFP92 NCAPG LRRC57 EMC2 PLPPR5 APLNR SLC75A1 PKIA USP30 FHIP1A IMPG2
MBTPS2 IPO13 ACP2 CNOT4 TARS1 IFT52 ARHGAP24 IL18 INTU JPT1 VRK2 LZTS1 CPEB1 SYT17 RALGPS2 PRXL2C NAT14 FOXD2 FBXW9 APLN NNAT MINDY2 NFX1 RAB24 MFGE8
ATP6V0A2 CEP55 MICAL3 YKT6 MTMR4 LMNA GFPT2 SF3A1 SPATA19 LARP7 ACTG1 ZNF717 OR51B6 EFCAB7 PLA2G4F FNDC3A ENOPH1 CSAD IRGC TADA2A RSU1 OLFML3 CFAP298 JUND IL4R
CD247 PRKD3 TEAD2 RAI1 TLR1 RCC1 DHX33 TBC1D14 LIME1 RCAN1 CAVIN2 KCNIP2 CENPK ENSA POLA2 CPN2 RIOK3 CARS1 GET4 ZNF317 USP1 RBM4B RBM41 SP4 CSRNP2
TAFA2 SNRNP27 CNOT8 SH3TC2 LALBA ZNF235 SBSN SULF2 NTNG2 FNBP4 IGFN1 DCUN1D3 MYBPC2 DNAJC28 INPPL1 CEACAM1 R3HDM1 LMX1B APH1A SLC17A9 DPPA2 YLPM1 ZDHHC8 ARX HOXA7
UGT2B28 CLINT1 ARPC1A TWF2 KCNF1 SKAP1 CDH2 BEST2 JADE1 MEX3D PTPRE SERPINB8 KDF1 DEGS2 VMAC RETREG3 NRAS CRY2 HSD3B2 ADNP2 CPT1C CMSS1 PRR23A CEP72 UBXN11
PCLAF SLC25A16 DVL1 TASP1 RGL2 IL17RD HOXA9 MPHOSPH6 VCPIP1 CBR1 TOP3B SLC26A8 RPS2 RNPEPL1 TEX264 EVPL ARTN SYVN1 LIFR GHRL PCIF1 TMEM101 NICN1 VMA22 RBM15
MEGF8 FBXO27 RAB27A EARS2 ZNF383 FRS2 MED12 RNF222 NXT1 SPNS2 SPMIP3 RAB3IL1 SLC12A3 SLC19A1 DRC5 ZNF282 GRK3 TOX3 LOC100130301 GPR156 BTNL2 FYCO1 ELMOD1 TMEM161B PELI1
TIMD4 TMEM229A CARD11 EXOSC6 PDGFA WDR37 PIPOX DRAM1 ERGIC1 GALK1 TBC1D8 PPP4R3B DNAH14 CRIM1 AP5M1 CIMIP4 UIMC1 ROGDI RYBP TBC1D7 BRCA1 LPIN3 SLCO4A1 CDON LAMC1
MCUR1 SOBP UBA1 ZNF358 GSX2 SLC22A14 TMEM128 BUB3 C5 MRPS24 KLK12 EZH2 HAX1 HCAR1 NIFK SON PPP2CA ITPRIPL1 TMEM154 PPM1M FOXA3 DUSP26 OR6A2 ARHGEF2 SERPINA10
PRKG2 BDH2 FAM117A TEX12 MORC1 KCNG3 TIMM50 JMJD4 MS4A5 ESRP1 OTOF ANKS6 FCSK CPNE6 ENDOV GINS4 DCAF7 RPS12 PSMD10 KIAA0825 ZBTB33 PRSS37 TMPRSS15 RAB17 HSD17B14
HOXC9 MRPL57 PRPF39

Low expression (175):
PDHB, CXXC5, NT5E, CCDC185, LIAT1, ITPKB, ARHGAP31, ARHGEF40, MYO1A, PXK, NIPBL, LSAMP, SHOC1, CCDC120, PHOSPHO1, LHFPL6, RBPJL, TCHP, EFHC2, OXLD1, ENO3, ACBD3, PTGFR, ENPP5, CDCA8,
ISL1, BEGAIN, PHYH, SUMO2, CASQ2, PPM1N, KCNMB2, METTL27, GLB1L, GRAMD2B, TMC7, VIM, UBR3, INPP5A, CMC1, TEDC1, HJURP, PKHD1L1, PCDHB11, ATP6V0E2, SFXN5, PARP12, MAP2K6, IFNGR1, CLVS1,
KRTDAP, WIPI2, RNMT, STRAP, PROM2, MIDN, CRELD1, THNSL1, CTNS, SLC27A4, LRP1B, RASAL3, DNAH12, CMPK2, ACTR5, ATP8B1, DAAM1, USP6NL, ZSWIM2, RPL24, TOM1L2, COL12A1, CCDC191, SLC26A3, PCDHB2,
FADS6, PAX4, PNPLA6, TAFA5, BCL2L1, TMEM65, PLIN4, ARL2BP, SAMD10, GSTP1, FHOD3, TRIP4, REG3A, BMF, SLC4A3, KIAA2013, NEURL2, IMP3, FAM209B, SETBP1, MPHOSPH10, CHRNE, BCL6B, KLHL29, DACT1,
SCAPER, CHD9, CNTNAP1, PLIN3, ACTR1A, LGI3, NSG1, NDUFA12, PSAT1, OPALIN, RPS14, RAD50, IGLON5, RUFY2, VAT1, ST8SIA1, CSHL1, UBE2Z, COX4I1, MRPL1, TMEM169, BANF1, CSF1, KLHL7, PITPNM1,
PHF1, BCKDHB, FAM114A2, RPS6KB2, PBLD, C8G, SYNPO2L, ARFGEF2, SLC12A2, PRDX5, SEPTIN4, OGFOD2, KCNJ10, ADAMTS10, SMG1, PNN, TAGLN3, SZRD1, SV2A, RASGRP2, A4GALT, FUT4, CLDN22, SNX14, ANKMY1,
CYCS, PLEKHD1, RANBP10, FBXO44, SLC24A2, AHNAK, SDAD1, SFI1, CAPZB, MRPS15, ANXA6, FAM217B, ARL3, NIPSNAP1, MYL9, CLIC4, HCN2, MSI1, CFAP263, GPATCH11, CHMP3, ETHE1, ITGA7, DNAJB8, KPTN

Gene set: Entorhinal area, medial part, ventral zone, layer 3
